microRNA set: regulation of synaptic vesicle cycle
Species: Homo sapiens
Database: miEAA, miRPathDB GO Biological process mature

microRNAs (1):
- hsa-miR-6818-5p
